Transcription factor: EGL3 (AT1G63650)
Species: Arabidopsis thaliana
Database: AGRIS AtRegNet

Unconfirmed direct targets, activated, PMID 25265867 (1):
VND7
